autosomal dominant intellectual developmental disorder 30
Rattus norvegicus, Rat Genome Database disease ontology annotations

An autosomal dominant intellectual developmental disorder that has material basis in an autosomal dominant mutation of the ZMYND11 gene on chromosome 10p15.3.

Identifier: DOID:0070060
Synonyms: autosomal dominant intellectual developmental disorder-30 with speech delay and behavioral abnormalities; autosomal dominant intellectual disability 30; autosomal dominant mental retardation 30; autosomal dominant non-syndromic intellectual disability 30; MRD30; ZMYND11-related condition
Parent terms: is a autosomal dominant intellectual developmental disorder
Evidence codes: ISO sequence orthology

Genes annotated directly (2):
- Zmynd11 (zinc finger, MYND-type containing 11): ISO from OMIM; ISO from ClinVar PMID:22542183
- Atp2b1 (ATPase plasma membrane Ca2+ transporting 1): ISO from ClinVar PMID:25741868
